# mesenchyme of degenerating rest of paramesonephric duct of male

Organism: Mus musculus
Source: Alliance of Genome Resources curated wild-type expression
Aspect: anatomical structure

Genes expressed here (5):
- Dnmt1 (DNA methyltransferase 1): (TS23, RNA in situ); (TS22, RNA in situ)
- Meis1 (Meis homeobox 1): (TS23, RNA in situ)
- Nfib (nuclear factor I/B): (TS23, RNA in situ)
- Tcf7 (transcription factor 7, T cell specific): (TS23, RNA in situ)
- Usf1 (upstream transcription factor 1): (TS23, RNA in situ)

Identifier: EMAPA:29202
Parent terms: is a male reproductive system mesenchyme; part of degenerating rest of paramesonephric duct of male
